fatty acid synthase complex
Sus scrofa, Gene Ontology annotations

A multienzyme complex that catalyses the synthesis of fatty acids from acetyl CoA.

Identifier: GO:0005835
Synonyms: cytosolic FAS complex; cytosolic fatty acid synthase complex; cytosolic type I FAS complex; cytosolic type I fatty acid synthase complex; FAS complex; fatty acid synthetase complex
Parent terms: is a intracellular protein-containing complex; is a catalytic complex
Aspect: cellular component
Evidence codes: IEA electronic annotation

Genes annotated directly (1):
- FASN (fatty acid synthase): part of, IEA
